Caenorhabditis tropicalis: curated Gene Ontology annotations
Source: UniProt-GOA
Evidence codes: IMP mutant phenotype

intracellular zinc ion homeostasis (biological process, GO:0006882)
- A0A1I7U4N8 (Zinc transporter SLC39A7): involved in, IMP PMID:29879108

positive regulation of fertilization (biological process, GO:1905516)
- A0A1I7U4N8: involved in, IMP PMID:29879108
